Disease: Ramond-Elliott neurodevelopmental syndrome
Species: Rattus norvegicus
Database: Alliance of Genome Resources disease annotations
Description: An autosomal dominant intellectual developmental disorder characterized by global developmental delay, hypotonia, delayed walking or inability to walk, impaired intellectual development that is usually severe, and poor or absent speech that has material basis in heterozygous mutation in the TRA2B gene on chromosome 3q27.
Identifier: DOID:0070715
Parent terms: is a autosomal dominant intellectual developmental disorder
Evidence codes: IEA electronic annotation

Associated genes (1):
- Tra2b (transformer 2 beta): implicated via orthology, IEA based on TRA2B (Hsa)
